# RNA metabolic process (GO:0016070)

Organism: Homo sapiens
Source: miEAA, GO Annotations indirect mature

microRNAs (141):
- hsa-miR-4746-5p
- hsa-miR-6770-5p
- hsa-miR-4477a
- hsa-miR-6768-3p
- hsa-miR-6795-5p
- hsa-miR-7111-3p
- hsa-miR-423-5p
- hsa-miR-630
- hsa-miR-141-5p
- hsa-miR-4436b-5p
- hsa-miR-4524a-5p
- hsa-miR-6074
- hsa-miR-544b
- hsa-miR-1253
- hsa-miR-6766-5p
- hsa-miR-98-5p
- hsa-miR-1294
- hsa-miR-4524b-5p
- hsa-miR-4447
- hsa-miR-192-5p
- hsa-miR-6885-5p
- hsa-miR-320d
- hsa-miR-6742-5p
- hsa-miR-32-5p
- hsa-let-7c-5p
- hsa-miR-8060
- hsa-miR-6823-3p
- hsa-miR-363-3p
- hsa-miR-548h-3p
- hsa-miR-202-3p
- hsa-miR-328-5p
- hsa-miR-6854-5p
- hsa-miR-548e-5p
- hsa-miR-136-5p
- hsa-miR-548an
- hsa-let-7i-5p
- hsa-miR-6509-3p
- hsa-miR-6812-5p
- hsa-miR-299-3p
- hsa-miR-3714
- hsa-miR-548z
- hsa-miR-10a-5p
- hsa-miR-3923
- hsa-miR-484
- hsa-miR-769-5p
- hsa-miR-4729
- hsa-miR-651-3p
- hsa-miR-92b-3p
- hsa-miR-4650-5p
- hsa-miR-760
- hsa-miR-3691-3p
- hsa-let-7a-5p
- hsa-miR-25-3p
- hsa-miR-6887-5p
- hsa-miR-3940-5p
- hsa-miR-548l
- hsa-miR-548am-3p
- hsa-miR-3163
- hsa-miR-4326
- hsa-miR-548ae-3p
- hsa-miR-186-5p
- hsa-miR-181a-2-3p
- hsa-miR-606
- hsa-miR-4651
- hsa-miR-4755-3p
- hsa-miR-4726-5p
- hsa-miR-7154-5p
- hsa-miR-505-5p
- hsa-miR-4484
- hsa-let-7b-5p
- hsa-miR-628-3p
- hsa-miR-548d-3p
- hsa-miR-4507
- hsa-miR-4272
- hsa-miR-2682-3p
- hsa-miR-548aq-3p
- hsa-miR-3151-5p
- hsa-miR-3928-5p
- hsa-miR-106a-3p
- hsa-miR-548x-3p
- hsa-miR-4640-5p
- hsa-miR-548ac
- hsa-let-7g-5p
- hsa-miR-575
- hsa-miR-548n
- hsa-let-7d-5p
- hsa-miR-498-5p
- hsa-miR-608
- hsa-miR-6781-3p
- hsa-miR-4472
- hsa-miR-6508-3p
- hsa-miR-637
- hsa-miR-92a-3p
- hsa-miR-4664-5p
- hsa-let-7e-5p
- hsa-miR-4676-5p
- hsa-let-7f-5p
- hsa-miR-449b-3p
- hsa-miR-30a-5p
- hsa-miR-6511a-5p
- hsa-miR-7162-3p
- hsa-miR-203b-3p
- hsa-miR-432-5p
- hsa-miR-548aj-3p
- hsa-miR-4293
- hsa-miR-4519
- hsa-miR-7109-5p
- hsa-miR-34a-5p
- hsa-miR-491-5p
- hsa-miR-1226-3p
- hsa-miR-1910-3p
- hsa-miR-548bb-3p
- hsa-miR-6806-3p
- hsa-miR-16-5p
- hsa-miR-4274
- hsa-miR-6747-5p
- hsa-miR-9-5p
- hsa-miR-367-3p
- hsa-miR-6796-5p
- hsa-miR-3133
- hsa-miR-548j-3p
- hsa-miR-6737-5p
- hsa-miR-432-3p
- hsa-miR-6769b-5p
- hsa-miR-744-5p
- hsa-miR-3174
- hsa-miR-6780a-3p
- hsa-miR-6819-5p
- hsa-miR-3148
- hsa-miR-4500
- hsa-miR-342-5p
- hsa-miR-921
- hsa-miR-4458
- hsa-miR-6756-5p
- hsa-miR-6793-5p
- hsa-miR-2114-3p
- hsa-miR-548ah-3p
- hsa-miR-6858-3p
- hsa-miR-6881-3p
- hsa-miR-374b-3p
- hsa-miR-6769a-5p
